Set: Acquired Aplastic Anemia
Species: Homo sapiens
Database: Harmonizome dataset DisGeNET Gene-Disease Associations
Link: https://www.disgenet.org/browser/0/1/0/C0271907
Set type: disease
Association: gene-disease associations curated from genetic association studies
Measurement: genetic association by data aggregation from genome-wide association and other genetic association studies

Genes (62):
- ACKR3 (atypical chemokine receptor 3)
- ACTL6A (actin like 6A)
- ATG5 (autophagy related 5)
- CD247 (CD247 molecule)
- CD34 (CD34 molecule)
- CD44 (CD44 molecule (IN blood group))
- CD55 (CD55 molecule (Cromer blood group))
- CD59 (CD59 molecule (CD59 blood group))
- CSF3 (colony stimulating factor 3)
- CXCL10 (C-X-C motif chemokine ligand 10)
- CXCL8 (C-X-C motif chemokine ligand 8)
- CXCR4 (C-X-C motif chemokine receptor 4)
- CYP1A1 (cytochrome P450 family 1 subfamily A member 1)
- CYP2E1 (cytochrome P450 family 2 subfamily E member 1)
- DGKZ (diacylglycerol kinase zeta)
- DPF2 (double PHD fingers 2)
- ECI2 (enoyl-CoA delta isomerase 2)
- EPHX1 (epoxide hydrolase 1)
- EZH2 (enhancer of zeste 2 polycomb repressive complex 2 subunit)
- FOXP3 (forkhead box P3)
- GAR1 (GAR1 ribonucleoprotein)
- GATA2 (GATA binding protein 2)
- GPI (glucose-6-phosphate isomerase)
- GSTK1 (glutathione S-transferase kappa 1)
- GSTM1 (glutathione S-transferase mu 1)
- GSTT1 (glutathione S-transferase theta 1)
- HAVCR2 (hepatitis A virus cellular receptor 2)
- HLA-A (major histocompatibility complex, class I, A)
- HLA-B (major histocompatibility complex, class I, B)
- HLA-DRB1 (major histocompatibility complex, class II, DR beta 1)
- HNF1A (HNF1 homeobox A)
- HPGDS (hematopoietic prostaglandin D synthase)
- IL17A (interleukin 17A)
- IL18 (interleukin 18)
- IL1A (interleukin 1 alpha)
- IL2 (interleukin 2)
- IL21 (interleukin 21)
- IL22 (interleukin 22)
- IL23A (interleukin 23 subunit alpha)
- IL23R (interleukin 23 receptor)
- IL2RA (interleukin 2 receptor subunit alpha)
- ISG20 (interferon stimulated exonuclease gene 20)
- PGK1 (phosphoglycerate kinase 1)
- S100A8 (S100 calcium binding protein A8)
- S100A9 (S100 calcium binding protein A9)
- SAA1 (serum amyloid A1)
- SAA2 (serum amyloid A2)
- SBDS (SBDS ribosome maturation factor)
- SLCO6A1 (solute carrier organic anion transporter family member 6A1)
- SMARCA1 (SNF2 related chromatin remodeling ATPase 1)
- SMARCC1 (SWI/SNF related BAF chromatin remodeling complex subunit C1)
- SMARCD1 (SWI/SNF related BAF chromatin remodeling complex subunit D1)
- TCF7 (transcription factor 7)
- TERT (telomerase reverse transcriptase)
- TGFB1 (transforming growth factor beta 1)
- THPO (thrombopoietin)
- TNF (tumor necrosis factor)
- TP53 (tumor protein p53)
- TPO (thyroid peroxidase)
- TRAF1 (TNF receptor associated factor 1)
- VCAM1 (vascular cell adhesion molecule 1)
- VDR (vitamin D receptor)
